Organism: Homo sapiens
Source: miEAA, miRPathDB GO Biological process mature

microRNAs (1):
- hsa-miR-33a-5p

microRNA set: negative regulation of monocyte chemotactic protein-1 production
